Relations of Homo sapiens ARG2 in MSigDB transcription factor motif sets, through Pathway Commons

ARG2 has its expression controlled by ATF1; ATF4; CREB1; E4F1; NFIL3; NR3C1; TEF.